C4orf26
Homo sapiens, Enrichr library BioPlex 2017

Set type: proteins that physically interact with the named protein or belong to its complex
Resource: http://bioplex.hms.harvard.edu/

Genes (37):
- ACACA (acetyl-CoA carboxylase alpha)
- AHCYL2 (adenosylhomocysteinase like 2)
- ANKRD50 (ankyrin repeat domain 50)
- CARNMT1 (carnosine N-methyltransferase 1)
- CCT3 (chaperonin containing TCP1 subunit 3)
- CD109 (CD109 molecule)
- FAT3 (FAT atypical cadherin 3)
- FBN1 (fibrillin 1)
- GALNT12 (polypeptide N-acetylgalactosaminyltransferase 12)
- GGPS1 (geranylgeranyl diphosphate synthase 1)
- GPC1 (glypican 1)
- GPC3 (glypican 3)
- HAPLN3 (hyaluronan and proteoglycan link protein 3)
- HDAC3 (histone deacetylase 3)
- JMJD4 (jumonji domain containing 4)
- KIAA0232 (KIAA0232)
- LAMA5 (laminin subunit alpha 5)
- LARGE2 (LARGE xylosyl- and glucuronyltransferase 2)
- LRP5 (LDL receptor related protein 5)
- LTBP1 (latent transforming growth factor beta binding protein 1)
- LTBP4 (latent transforming growth factor beta binding protein 4)
- MAN2B2 (mannosidase alpha class 2B member 2)
- MANBA (mannosidase beta)
- NPHP3 (nephrocystin 3)
- NUDT8 (nudix hydrolase 8)
- OTUD4 (OTU deubiquitinase 4)
- PAPSS1 (3'-phosphoadenosine 5'-phosphosulfate synthase 1)
- PDCL (phosducin like)
- PMPCA (peptidase, mitochondrial processing subunit alpha)
- PMPCB (peptidase, mitochondrial processing subunit beta)
- PMVK (phosphomevalonate kinase)
- PREPL (prolyl endopeptidase like)
- SLC4A7 (solute carrier family 4 member 7)
- TCAF2 (TRPM8 channel associated factor 2)
- TOP3A (DNA topoisomerase III alpha)
- TRPC4AP (transient receptor potential cation channel subfamily C member 4 associated protein)
- ZNF579 (zinc finger protein 579)
